Organism: Caenorhabditis elegans
Source: Alliance of Genome Resources curated wild-type expression

Genes expressed here (58):
- srr-3 (Gustatory receptor): (Nematoda Life Stage, in situ reporter) PMID:29293491
- rig-5 (Ig-like domain-containing protein): (L1 larva Ce, in situ reporter) PMID:25603799; (3-fold embryo Ce, in situ reporter) PMID:25603799; 1 more
- ceh-89 (Homeodomain-only protein): (L4 larva Ce, expression assay) PMID:32814896
- ceh-39 (Homeobox protein ceh-39): (L4 larva Ce, in situ reporter) PMID:32814896
- glr-4 (GLutamate Receptor family (AMPA)): (Nematoda Life Stage, in situ reporter) PMID:11222641; (Nematoda Life Stage, in situ reporter) PMID:33378642
- lad-2 (Ig-like domain-containing protein;Neuroglian): (Nematoda Life Stage, in situ reporter) PMID:33378642
- ceh-32 (Homeobox protein ceh-32): (L4 larva Ce, expression assay) PMID:32814896
- ast-1 (Transcription factor ast-1): (Nematoda Life Stage, in situ reporter) PMID:16584723
- ceh-38 (Homeobox protein ceh-38;One cut domain family member): (L4 larva Ce, in situ reporter) PMID:32814896
- casy-1 (Calsyntenin C-terminal domain-containing protein;Secreted calsyntenin-1): (Nematoda Life Stage, in situ reporter) PMID:19287492
- ceh-100 (Homeobox domain-containing protein): (L4 larva Ce, expression assay) PMID:32814896
- unc-8 (Degenerin unc-8): (Nematoda Life Stage, in situ reporter) PMID:33378642
- lgc-52 (Ligand-gated ion channel 50): (Nematoda Life Stage, in situ reporter) PMID:34388373
- add-1 (Adducin-related protein 1;Class II aldolase/adducin N-terminal domain-containing protein): (Nematoda Life Stage, in situ reporter) PMID:22307086
- zfh-2 (Zinc Finger and Homeobox;Zinc finger homeobox protein 4;Zinc finger protein): (L4 larva Ce, expression assay) PMID:32814896
- rig-6 (Contactin rig-6): (Nematoda Life Stage, in situ reporter) PMID:19341471
- glr-1 (Glutamate receptor 1): (Nematoda Life Stage, in situ reporter) PMID:7477293; (Nematoda Life Stage, in situ reporter) PMID:33378642; 1 more
- msi-1 (RNA-binding protein Musashi homolog 1): (Nematoda Life Stage, in situ reporter) PMID:24630719
- unc-17 (Vesicular acetylcholine transporter unc-17): (Nematoda Life Stage, in situ reporter) PMID:26705699
- acr-5 (Acetylcholine receptor subunit alpha-type acr-5): (Nematoda Life Stage, in situ reporter) PMID:33378642
- lin-41 (Protein lin-41): (Nematoda Life Stage, expression assay) PMID:35622497
- C15C8.4 (Alpha-2-macroglobulin RAP C-terminal domain-containing protein): (Nematoda Life Stage, in situ reporter) PMID:33378642
- grk-2 (G protein-coupled receptor kinase 2): (Nematoda Life Stage, in situ reporter) PMID:28968387
- rig-1 (neuRonal IGCAM): (Nematoda Life Stage, in situ reporter) PMID:19341471
- cho-1 (High-affinity choline transporter 1): (Nematoda Life Stage, in situ reporter) PMID:33378642; (Nematoda Life Stage, in situ reporter) PMID:26705699
- nsy-7 (Transcription factor nsy-7): (L4 larva Ce, in situ reporter) PMID:32814896
- lgc-51 (Ligand-Gated ion Channel): (Nematoda Life Stage, in situ reporter) PMID:34388373
- zag-1 (Zinc finger E-box-binding homeobox protein zag-1): (L4 larva Ce, in situ reporter) PMID:32814896
- ceh-58 (Homeobox domain-containing protein): (L4 larva Ce, expression assay) PMID:32814896
- ceh-41 (Homeobox domain-containing protein): (L4 larva Ce, in situ reporter) PMID:32814896
- glr-2 (Glutamate receptor 2): (Nematoda Life Stage, in situ reporter) PMID:15371514; (Nematoda Life Stage, in situ reporter) PMID:11222641
- unc-42 (Homeobox protein unc-42): (Nematoda Life Stage, in situ reporter) PMID:26705699; (Nematoda Life Stage, in situ reporter) PMID:33378642; 2 more
- mgl-1 (G-protein coupled receptors family 3 profile domain-containing protein;putative metabotropic glutamate receptor mgl-1): (Nematoda Life Stage, in situ reporter) PMID:33378642; (Nematoda Life Stage, in situ reporter) PMID:28807780; 2 more
- ceh-6 (Homeobox protein ceh-6): (Nematoda Life Stage, immunohistochemistry) PMID:11171402; (L4 larva Ce, in situ reporter) PMID:32814896
- ace-4 (Carboxylic ester hydrolase): (Nematoda Life Stage, in situ reporter) PMID:26705699
- unc-46 (Lysosome-associated membrane glycoprotein 5): (Nematoda Life Stage, in situ reporter) PMID:27740909
- ser-2 (G-protein coupled receptors family 1 profile domain-containing protein;Tyramine receptor Ser-2): (Nematoda Life Stage, in situ reporter) PMID:33378642
- ceh-82 (Homeobox domain-containing protein): (L4 larva Ce, in situ reporter) PMID:32814896
- ceh-21 (Homeobox protein ceh-21): (L4 larva Ce, in situ reporter) PMID:32814896
- dop-6 (G-protein coupled receptors family 1 profile domain-containing protein): (Nematoda Life Stage, in situ reporter) PMID:33378642; (Nematoda Life Stage, in situ reporter) PMID:27984591
- ser-1 (G-protein coupled receptors family 1 profile domain-containing protein): (Nematoda Life Stage, in situ reporter) PMID:16890216
- vem-1 (Protein vem-1): (Nematoda Life Stage, in situ reporter) PMID:15483120
- efn-2 (Ephrin RBD domain-containing protein): (Nematoda Life Stage, in situ reporter) PMID:23979582
- pxf-1 (Rap guanine nucleotide exchange factor;Rap guanine nucleotide exchange factor 2): (Nematoda Life Stage, in situ reporter) PMID:15525675
- ceh-74 (Homeobox domain-containing protein): (L4 larva Ce, in situ reporter) PMID:32814896
- sax-3 (Protein sax-3): (Nematoda Life Stage, in situ reporter) PMID:33378642
- egl-4 (cGMP-dependent protein kinase;cGMP-dependent protein kinase egl-4): (Nematoda Life Stage, in situ reporter) PMID:12571101; (Nematoda Life Stage, in situ reporter) PMID:12495624
- srv-32 (G-protein coupled receptors family 1 profile domain-containing protein): (Nematoda Life Stage, in situ reporter) PMID:33378642
- nmr-1 (LITAF domain-containing protein): (Nematoda Life Stage, in situ reporter) PMID:33378642
- ceh-48 (One cut domain family member): (L4 larva Ce, in situ reporter) PMID:32814896
- ceh-88 (Homeobox domain-containing protein): (L4 larva Ce, in situ reporter) PMID:32814896
- mpz-1 (PDZ domain-containing protein): (Nematoda Life Stage, in situ reporter) PMID:16890216
- ace-3 (Carboxylic ester hydrolase): (Nematoda Life Stage, in situ reporter) PMID:26705699
- ceh-44 (Homeobox protein cut-like ceh-44): (L4 larva Ce, expression assay) PMID:32814896
- unc-7 (Innexin;Innexin unc-7): (Nematoda Life Stage, in situ reporter) PMID:19621339
- acc-1 (Acetylcholine-gated chloride channel subunit acc-1;Ligand-gated ion channel 50): (Nematoda Life Stage, in situ reporter) PMID:26705699
- ceh-30 (Homeobox protein ceh-30): (L4 larva Ce, in situ reporter) PMID:32814896
- wrk-1 (Ig-like domain-containing protein): (Nematoda Life Stage, in situ reporter) PMID:19341471

Structure: RMDDR
Ring motor neuron/interneuron, many synapses
Identifier: WBbt:0005038
Parent terms: is a RMD; is a head neuron; is a embryonic cell; part of ventral ganglion (ant)
